developmental and epileptic encephalopathy 47
Xenopus tropicalis, Alliance of Genome Resources disease annotations

A developmental and epileptic encephalopathy characterized by onset in the first days or weeks of life of intractable seizures, developmental regression after seizure onset, intellectual disability, and neurologic impairment that has material basis in heterozygous mutation in the FGF12 gene on chromosome 3q28.

Identifier: DOID:0080425
Synonyms: DEE47; early infantile epileptic encephalopathy 47; EIEE47
Parent terms: is a early infantile epileptic encephalopathy; is a autosomal dominant disease; is a developmental and epileptic encephalopathy
Evidence codes: IEA electronic annotation

Associated genes (14):
- fgf10 (fibroblast growth factor 10): implicated via orthology, IEA based on bnl (Dme)
- fgf12 (fibroblast growth factor 12): implicated via orthology, IEA based on FGF12 (Hsa), bnl (Dme)
- fgf13 (fibroblast growth factor 13): implicated via orthology, IEA based on bnl (Dme)
- fgf14 (fibroblast growth factor 14): implicated via orthology, IEA based on bnl (Dme)
- fgf16 (fibroblast growth factor 16): implicated via orthology, IEA based on bnl (Dme)
- fgf20 (fibroblast growth factor 20): implicated via orthology, IEA based on bnl (Dme)
- fgf22 (fibroblast growth factor 22): implicated via orthology, IEA based on bnl (Dme)
- fgf3 (fibroblast growth factor 3): implicated via orthology, IEA based on bnl (Dme)
- fgf4 (fibroblast growth factor 4 (heparin secretory transforming protein 1, Kaposi sarcoma oncogene)): implicated via orthology, IEA based on bnl (Dme)
- fgf5 (fibroblast growth factor 5): implicated via orthology, IEA based on bnl (Dme)
- fgf6 (fibroblast growth factor 6): implicated via orthology, IEA based on bnl (Dme)
- fgf6l (fibroblast growth factor 6 like): implicated via orthology, IEA based on bnl (Dme)
- fgf7 (fibroblast growth factor 7): implicated via orthology, IEA based on bnl (Dme)
- fgf9 (fibroblast growth factor 9): implicated via orthology, IEA based on bnl (Dme)
